# alpha-1,6-mannosyltransferase activity

Organism: Drosophila melanogaster
Source: Gene Ontology annotations
Aspect: molecular function
Evidence codes: IBA biological aspect of ancestor; IEA electronic annotation

Catalysis of the transfer of a mannose residue to an oligosaccharide, forming an alpha-(1->6) linkage.

Genes annotated directly (2):
- Alg12 (Alg12 alpha-1,6-mannosyltransferase): enables, IBA
- PIG-V (Phosphatidylinositol glycan anchor biosynthesis class V): enables, IEA

Further genes annotated to more specific terms (1):
Alg2

Identifier: GO:0000009
Synonyms: 1,6-alpha-mannosyltransferase activity
Parent terms: is a mannosyltransferase activity
Child terms with annotated genes: dol-P-Man:Man(7)GlcNAc(2)-PP-Dol alpha-1,6-mannosyltransferase activity (1); GDP-Man:Man(2)GlcNAc(2)-PP-Dol alpha-1,6-mannosyltransferase activity (1); dol-P-Man:Man(1)GlcN-acyl-PI alpha-1,6-mannosyltransferase activity (1)
